microRNA set: positive regulation of adenylate cyclase activity (GO:0045762)
Species: Rattus norvegicus
Database: miEAA, GO Annotations indirect mature

microRNAs (1):
- rno-miR-30e-5p
